Organism: Homo sapiens
Source: Enrichr library GO Biological Process 2026
Set type: genes annotated to a Gene Ontology biological process
Resource: http://www.geneontology.org/

Genes (10):
- APLNR (apelin receptor)
- HES1 (hes family bHLH transcription factor 1)
- GATA6 (GATA binding protein 6)
- HEY2 (hes related family bHLH transcription factor with YRPW motif 2)
- MYOCD (myocardin)
- EFEMP2 (EGF-like fibulin extracellular matrix protein 2)
- ENG (endoglin)
- RAMP2 (receptor activity modifying protein 2)
- MESP1 (mesoderm posterior bHLH transcription factor 1)
- QKI (QKI, KH domain containing RNA binding)

Gene list: Vascular Associated Smooth Muscle Cell Differentiation (GO:0035886)
